# 15793299-TableD

Organism: Homo sapiens
Source: Harmonizome dataset GeneSigDB Published Gene Signatures
Set type: PubMedID
Association: gene-PubMedID associations by PubMedID of publication reporting gene signature
Measurement: association by data aggregation

Genes (93):
IGFBP5, KLF4, RHOJ, UGT8, SLC1A1, TFAP2C, SLC7A5, FOLR1, COL11A1, SOCS2, CASP1, AKAP12, BKGD, CDH2, SOX10, ANLN, DSC2, TRAC, SEL1L, CD93, ETV1, DLL1, COL9A3, SERPINE2, LRP1,
CHI3L1, KANK3, GAD1, TNS2, HS3ST1, ELF5, F3, SQOR, MGP, CAV1, CTSH, SLC15A2, DOK1, ORM1, PLET1, PGLYRP1, ST6GAL1, DECR1, RASA3, DUSP6, CSRP1, STK39, PHLDA1, CD200, LMO4,
CMAS, GPX2, THBD, CEBPD, SEMA3C, BBLN, CHEK1, SKAP2, C1QTNF1, CLIP4, RNF11, CFAP100, B4GALT6, CA2, LCN2, PTGER4, CEACAM1, LGALS1, MMP15, ITM2A, HTRA1, PRXL2A, SEC14L1, RRM2, GLUD1,
RBP1, COTL1, NR4A1, RHOC, LIMCH1, ASAP1, FXYD3, PHLDB2, TNNT2, TSPAN13, HEY1, LTBP2, ABCG2, KCNN4, ANP32A, CSN3, ESYT3, GPC4

Study: PMID:15793299
Link: http://genesigdb.org/genesigdb/signaturedetail.jsp?signatureId=15793299-TableD
